medial facial lymph vessel
Danio rerio, ZFIN single-gene phenotypes, by affected structure or process

Facial lymph vessel that sprouts from the lateral facial lymph vessel.  The path of the medial vessel runs ventromedially towards the ventral aorta.

Identifier: ZFA:0005839
Synonyms: medial facial lymphatic; MFL 
Parent terms: is a anatomical entity; is a lymph vessel; part of facial lymphatic network
Aspect: zebrafish anatomy

Genes whose perturbation gives this phenotype (5):
- flt4 (fms related receptor tyrosine kinase 4): (decreased length) flt4<um203/um203>; nz101Tg ZDB-PUB-191110-11; (absent) flt4<hu4602/hu4602>; nz101Tg; y7Tg ZDB-PUB-190822-13; (has fewer parts of type endothelial cell) flt4<hu4602/+>; nz101Tg; y7Tg ZDB-PUB-190822-13
- mafba (MAF bZIP transcription factor Ba): (endothelial cell decreased amount) mafba<uq4bh/uq4bh>; nz101Tg ZDB-PUB-150809-5
- vegfc (vascular endothelial growth factor c): (endothelial cell decreased amount) vegfc<hu5055/hu5055>; nz101Tg; y7Tg ZDB-PUB-170115-4
- kdr (kinase insert domain receptor (a type III receptor tyrosine kinase)): (has fewer parts of type endothelial cell) kdr<uq38bh/uq38bh>; nz101Tg; y7Tg ZDB-PUB-190822-13; (lacks parts or has fewer parts of type endothelial cell) kdr<uq38bh/uq38bh>; nz101Tg; y7Tg ZDB-PUB-190822-13
- vegfd (vascular endothelial growth factor D): (endothelial cell decreased amount) vegfd<uq9bh/uq9bh>; nz101Tg; y7Tg ZDB-PUB-170115-4
